phosphate ion homeostasis
Sus scrofa, Gene Ontology annotations

Any process involved in the maintenance of an internal steady state of phosphate ions within an organism or cell.

Identifier: GO:0055062
Synonyms: Pi homeostasis
Parent terms: is a inorganic ion homeostasis
Child terms with annotated genes: intracellular phosphate ion homeostasis (6)
Aspect: biological process
Evidence codes: IEA electronic annotation

Genes annotated directly: involved in, IEA (11):
- ENPP1 (ectonucleotide pyrophosphatase/phosphodiesterase 1)
- TMEM174 (transmembrane protein 174)
- SLC34A1 (solute carrier family 34 member 1)
- SLC17A8 (solute carrier family 17 member 8)
- ENPP3 (ectonucleotide pyrophosphatase/phosphodiesterase 3)
- SLC17A6 (solute carrier family 17 member 6)
- FGF23 (fibroblast growth factor 23)
- SFRP4 (secreted frizzled related protein 4)
- PTH (parathyroid hormone)
- ANKH (ANKH inorganic pyrophosphate transport regulator)
- ABCC6 (ATP binding cassette subfamily C member 6)

Further genes annotated to more specific terms (4):
GCM2, SLC34A2, SLC34A3, XPR1
